# Negative Regulation of T Cell Differentiation (GO:0045581)

Organism: Homo sapiens
Source: Enrichr library GO Biological Process 2026
Set type: genes annotated to a Gene Ontology biological process
Resource: http://www.geneontology.org/

Genes (28):
- IFNL1 (interferon lambda 1)
- IHH (Indian hedgehog signaling molecule)
- ZC3H8 (zinc finger CCCH-type containing 8)
- PSMA3 (proteasome 20S subunit alpha 3)
- IFNB1 (interferon beta 1)
- PSMA5 (proteasome 20S subunit alpha 5)
- BMP4 (bone morphogenetic protein 4)
- PSMB8 (proteasome 20S subunit beta 8)
- PSMA2 (proteasome 20S subunit alpha 2)
- PSMA1 (proteasome 20S subunit alpha 1)
- IRF1 (interferon regulatory factor 1)
- GLI3 (GLI family zinc finger 3)
- PSMB3 (proteasome 20S subunit beta 3)
- CTLA4 (cytotoxic T-lymphocyte associated protein 4)
- PSMA6 (proteasome 20S subunit alpha 6)
- FOXJ1 (forkhead box J1)
- PSMB4 (proteasome 20S subunit beta 4)
- PSMB10 (proteasome 20S subunit beta 10)
- IFNA2 (interferon alpha 2)
- MDK (midkine)
- LILRB4 (leukocyte immunoglobulin like receptor B4)
- LAG3 (lymphocyte activating 3)
- PSMB2 (proteasome 20S subunit beta 2)
- PSMB1 (proteasome 20S subunit beta 1)
- PSMA4 (proteasome 20S subunit alpha 4)
- TNFSF4 (TNF superfamily member 4)
- PSMA7 (proteasome 20S subunit alpha 7)
- PSMB9 (proteasome 20S subunit beta 9)
